Disease: pulmonary fibrosis
Species: Saccharomyces cerevisiae S288C
Database: Alliance of Genome Resources disease annotations
Description: An interstitial lung disease that is characterized by destruction, scarring, and thickening of the interstitial lung tissues and progressive pulmonary function loss in a restrictive pattern, has symptom progressive shortness of breath, fatigue, and chronic cough, possibly has material basis in exposure to certain chemicals, autoimmune conditions, and radiation. It can be caused by inhaling hazardous chemicals, certain diseases, medication and genetics or unknown causes.
Identifier: DOID:3770
Synonyms: fibrosing alveolitides; Fibrosing Alveolitis; fibrosis of lung; pulmonary fibroses
Parent terms: is a interstitial lung disease; is a Fibrosis
Child terms with annotated genes: idiopathic pulmonary fibrosis (11)
Evidence codes: IEA electronic annotation

Associated genes (11):
- APL6 (AP-3 complex subunit beta): implicated via orthology, IEA based on AP3B1 (Hsa)
- CTA1 (catalase A): marker via orthology, IEA based on CAT (Hsa)
- CTS2 (putative chitinase): implicated via orthology, IEA based on CHIT1 (Hsa) | marker via orthology, IEA based on CHI3L1 (Hsa)
- CTT1 (catalase T): marker via orthology, IEA based on CAT (Hsa)
- DNM1 (dynamin-related GTPase DNM1): marker via orthology, IEA based on DNM1L (Hsa), Dnm1l (Rno)
- FOL2 (GTP cyclohydrolase I): marker via orthology, IEA based on Gch1 (Rno)
- FZO1 (mitofusin): marker via orthology, IEA based on Mfn2 (Rno)
- HSC82 (Hsp90 family chaperone HSC82): marker via orthology, IEA based on Hsp90aa1 (Rno), Hsp90ab1 (Rno)
- HSP60 (chaperone ATPase HSP60): marker via orthology, IEA based on Hspd1 (Rno)
- HSP82 (Hsp90 family chaperone HSP82): marker via orthology, IEA based on Hsp90aa1 (Rno), Hsp90ab1 (Rno)
- TOP2 (DNA topoisomerase 2): implicated via orthology, IEA based on TOP2A (Hsa)

Further genes annotated to more specific terms (10):
- BDF2 (Bdf2p)
- SSA1 (Hsp70 family ATPase SSA1)
- SSA4 (Hsp70 family chaperone SSA4)
- RSP5 (NEDD4 family E3 ubiquitin-protein ligase)
- SSA2 (Hsp70 family chaperone SSA2)
- SCH9 (serine/threonine protein kinase SCH9)
- BDF1 (chromatin-binding protein BDF1)
- EST2 (telomerase reverse transcriptase)
- SSA3 (Hsp70 family ATPase SSA3)
- SET2 (histone methyltransferase SET2)
